Organism: Candida parapsilosis CDC317
Source: Gene Ontology annotations
Aspect: biological process
Evidence codes: IEA electronic annotation

Genes annotated directly (2):
- CPAR2_102450 (phosphatase regulator): acts upstream of or within, IEA
- RIM15 (protein kinase): acts upstream of or within, IEA

GO term: regulation of mitotic cytokinesis, division site positioning
Any process that modulates the frequency, rate or extent of mitotic cytokinesis, division site positioning.
Identifier: GO:1902472
Synonyms: regulation of mitotic cytokinesis, site selection
Parent terms: is a regulation of mitotic cytokinetic process; is a regulation of cytokinesis, site selection
Regulates: regulates mitotic cytokinesis, division site positioning
